BZW1 (Homo sapiens): relations recorded in curated interaction databases

BZW1 interacts with AAR2 (BioGRID) [PMID 28515276]; ACP3 (BioGRID) [PMID 28675297]; ACTR1A (BioGRID) [PMID 35831314]; ADPRS (BioGRID) [PMID 26344197]; ADRM1 (BioGRID) [PMID 35831314]; AGR2 (BioGRID) [PMID 30575818]; AHCY (IntAct) [PMID 28877994]; ALDH18A1 (BioGRID) [PMID 31536960]; ANTXR1 (BioGRID) [PMID 34285210]; ASXL1 (BioGRID) [PMID 32683582]; B3GAT1 (BioGRID) [PMID 33961781]; BIRC3 (BioGRID) [PMID 30948266]; BRD4 (BioGRID) [PMID 32416067]; BSG (BioGRID) [PMID 34709727]; BZW2 (IntAct/BioGRID) [PMID 17353931, 26186194, 28514442, 33961781]; C9orf78 (BioGRID) [PMID 35241646]; CD274 (BioGRID) [PMID 32941674]; CD80 (BioGRID) [PMID 33961781]; CDC5L (IntAct/BioGRID) [PMID 11101529, 20467437, 35831314]; CDH1 (BioGRID) [PMID 25468996]; CDK2 (BioGRID) [PMID 21319273]; CDT1 (IntAct/BioGRID) [PMID 26496610]; CFTR (IntAct) [PMID 36012204]; CHD4 (BioGRID) [PMID 35831314]; CMYA5 (IntAct/BioGRID) [PMID 17353931].
BZW1 interacts with COMTD1 (BioGRID) [PMID 26186194]; COPS3 (BioGRID) [PMID 35831314]; CTTN (IntAct) [PMID 28877994]; CWC15 (BioGRID) [PMID 35831314]; DCTN1 (IntAct/BioGRID) [PMID 17353931, 26344197]; DNAJA1 (BioGRID) [PMID 35831314]; DUSP22 (BioGRID) [PMID 33961781]; DYNC1H1 (IntAct/BioGRID) [PMID 32814053, 35831314]; EDEM1 (IntAct/BioGRID) [PMID 17353931]; EEF2 (BioGRID) [PMID 22863883]; EFNA4 (BioGRID) [PMID 33961781]; EGFR (BioGRID) [PMID 24797263]; EHMT2 (BioGRID) [PMID 35831314]; EIF4B (BioGRID) [PMID 35831314]; EIF5 (BioGRID) [PMID 26344197]; EML4 (BioGRID) [PMID 35831314]; ENPP1 (IntAct/BioGRID) [PMID 26186194, 28514442, 33961781]; EP300 (BioGRID) [PMID 33742100]; ESR2 (BioGRID) [PMID 29509190]; ETF1 (BioGRID) [PMID 26344197]; FKBP10 (BioGRID) [PMID 31536960]; FLII (BioGRID) [PMID 35831314]; FNBP1 (BioGRID) [PMID 35831314]; FNDC3A (BioGRID) [PMID 32963011]; GAPVD1 (BioGRID) [PMID 35831314].
BZW1 interacts with GCN1 (BioGRID) [PMID 35831314]; GEMIN5 (BioGRID) [PMID 35831314]; GIGYF2 (BioGRID) [PMID 35831314]; GNAI3 (BioGRID) [PMID 22863883]; GNS (BioGRID) [PMID 35831314]; GOLGA3 (BioGRID) [PMID 35831314]; GOLGA4 (BioGRID) [PMID 35831314]; GPR17 (BioGRID) [PMID 33961781]; GYPB (IntAct/BioGRID) [PMID 28514442, 33961781]; HDAC1 (BioGRID) [PMID 35831314]; HECTD1 (BioGRID) [PMID 29511261]; HNRNPA1L2 (BioGRID) [PMID 22939629]; HNRNPF (BioGRID) [PMID 35831314]; HSCB (IntAct/BioGRID) [PMID 28380382]; HSD17B10 (BioGRID) [PMID 26344197]; HSPA8 (BioGRID) [PMID 35831314]; HSPH1 (BioGRID) [PMID 35831314]; ILF2 (BioGRID) [PMID 35831314]; IPO11 (BioGRID) [PMID 29395067]; IPO5 (BioGRID) [PMID 35831314]; IQGAP1 (BioGRID) [PMID 35831314]; KDELR1 (IntAct/BioGRID) [PMID 17353931]; KIF5B (BioGRID) [PMID 35831314]; KLC1 (BioGRID) [PMID 35831314]; KLK6 (IntAct) [PMID 32814053].
BZW1 interacts with KLRC4 (BioGRID) [PMID 33961781]; KPNA6 (BioGRID) [PMID 35831314]; LARP1 (BioGRID) [PMID 35831314]; LDHA (BioGRID) [PMID 22863883]; LDHB (BioGRID) [PMID 22863883]; LMBR1L (BioGRID) [PMID 31073040]; LRPPRC (BioGRID) [PMID 35831314]; LRRFIP1 (BioGRID) [PMID 35831314]; LRRK2 (IntAct/BioGRID) [PMID 31046837]; LUC7L2 (BioGRID) [PMID 35831314]; LYPD3 (BioGRID) [PMID 26186194]; MAGI1 (IntAct/BioGRID) [PMID 17353931]; MAPT (IntAct) [PMID 35063084]; MOB3C (BioGRID) [PMID 37536630]; MTA2 (BioGRID) [PMID 35831314]; MYH9 (BioGRID) [PMID 35831314]; NAPA (IntAct) [PMID 28877994]; NAPG (IntAct) [PMID 28877994]; NCAPG (BioGRID) [PMID 35831314]; NR2C2 (BioGRID) [PMID 30463901]; NTRK1 (BioGRID) [PMID 25921289]; P2RY6 (IntAct/BioGRID) [PMID 30833792]; PABPC1 (IntAct) [PMID 26496610]; PACC1 (IntAct/BioGRID) [PMID 28514442, 33961781]; PHGDH (IntAct) [PMID 28877994].
BZW1 interacts with PLEKHA4 (BioGRID) [PMID 31091453]; PLEKHA7 (IntAct) [PMID 28877994]; PLRG1 (BioGRID) [PMID 35831314]; PPP1CA (BioGRID) [PMID 35831314]; PPP6R3 (BioGRID) [PMID 35831314]; PREX1 (IntAct/BioGRID) [PMID 17353931]; PRKCI (BioGRID) [PMID 35831314]; PRKDC (BioGRID) [PMID 35831314]; PRKN (BioGRID) [PMID 35256949, 35509820]; PRMT5 (BioGRID) [PMID 35831314]; PRPF19 (BioGRID) [PMID 35831314]; PRPF31 (BioGRID) [PMID 26186194]; PSMA1 (BioGRID) [PMID 35831314]; PSMD1 (BioGRID) [PMID 35831314]; PSMD3 (BioGRID) [PMID 35831314]; PSMD6 (BioGRID) [PMID 35831314]; PSTPIP1 (IntAct/BioGRID) [PMID 17353931]; PTPN5 (BioGRID) [PMID 27432908]; RAB11A (BioGRID) [PMID 35271311]; RBBP4 (BioGRID) [PMID 35831314]; RBMX (BioGRID) [PMID 35831314]; RCOR1 (BioGRID) [PMID 35831314]; RHOA (BioGRID) [PMID 31871319]; RHOJ (BioGRID) [PMID 31871319]; RNF138 (IntAct/BioGRID) [PMID 26186194, 28514442, 33961781].
BZW1 interacts with RNF43 (BioGRID) [PMID 35676246]; RO60 (BioGRID) [PMID 35831314]; RPN1 (IntAct) [PMID 28877994]; RPRD1B (IntAct) [PMID 28877994]; RPS19 (BioGRID) [PMID 35831314]; RPSA (IntAct) [PMID 28877994]; RRBP1 (IntAct) [PMID 28877994]; RSPRY1 (IntAct) [PMID 28877994]; RUVBL1 (BioGRID) [PMID 35831314]; RUVBL2 (BioGRID) [PMID 35831314]; SAFB (IntAct) [PMID 28877994]; SAR1B (BioGRID) [PMID 35271311]; SCCPDH (IntAct/BioGRID) [PMID 26186194, 28514442, 33961781]; SDC4 (IntAct) [PMID 28877994]; SEC13 (IntAct) [PMID 28877994]; SEC23A (IntAct) [PMID 28877994]; SEC23B (IntAct) [PMID 28877994]; SEC24C (IntAct) [PMID 28877994]; SEH1L (IntAct) [PMID 28877994]; SEMA7A (IntAct) [PMID 28877994]; SEPHS1 (IntAct) [PMID 28877994]; SEPTIN2 (IntAct) [PMID 28877994]; SEPTIN7 (IntAct) [PMID 28877994]; SERPINH1 (IntAct) [PMID 28877994]; SET (IntAct) [PMID 28877994].
BZW1 interacts with SETD1A (IntAct) [PMID 28877994]; SF1 (IntAct) [PMID 28877994]; SF3B1 (BioGRID) [PMID 35831314]; SF3B2 (BioGRID) [PMID 35831314]; SF3B4 (BioGRID) [PMID 35831314]; SFPQ (IntAct) [PMID 28877994]; SGF29 (IntAct) [PMID 28877994]; SGTA (IntAct) [PMID 28877994]; SH3GL1 (IntAct) [PMID 28877994]; SH3KBP1 (IntAct) [PMID 28877994]; SHKBP1 (IntAct) [PMID 28877994]; SIPA1L3 (IntAct) [PMID 28877994]; SLBP (IntAct) [PMID 28877994]; SMARCC1 (BioGRID) [PMID 35831314]; SMARCC2 (BioGRID) [PMID 35831314]; SMC2 (BioGRID) [PMID 35831314]; SMC4 (BioGRID) [PMID 35831314]; SMN1 (IntAct) [PMID 28877994]; SMN2 (IntAct) [PMID 28877994]; SMTN (IntAct) [PMID 28877994]; SNRNP40 (BioGRID) [PMID 35831314]; SNRNP70 (IntAct/BioGRID) [PMID 28877994, 35831314]; SNRPA (BioGRID) [PMID 35831314]; SNRPA1 (BioGRID) [PMID 35831314]; SNRPD1 (BioGRID) [PMID 35831314].
BZW1 interacts with SNRPD2 (BioGRID) [PMID 35831314]; SNRPD3 (BioGRID) [PMID 35831314]; SNW1 (IntAct/BioGRID) [PMID 20467437, 28877994]; SNX9 (IntAct) [PMID 28877994]; SORBS1 (IntAct) [PMID 28877994]; SORBS2 (IntAct) [PMID 28877994]; SPAG9 (BioGRID) [PMID 35831314]; SPINT1 (IntAct) [PMID 28877994]; SPTAN1 (IntAct) [PMID 28877994]; SPTBN1 (IntAct) [PMID 28877994]; SQSTM1 (IntAct/BioGRID) [PMID 28877994, 33545068]; SRC (IntAct) [PMID 28877994]; SRRM1 (BioGRID) [PMID 35831314]; SRRM2 (IntAct) [PMID 28877994]; SRRT (IntAct) [PMID 28877994]; SRSF1 (BioGRID) [PMID 35831314]; SRSF10 (BioGRID) [PMID 35831314]; SRSF2 (BioGRID) [PMID 35831314]; SSR1 (IntAct) [PMID 28877994]; STOM (IntAct/BioGRID) [PMID 27173435]; STOML2 (IntAct) [PMID 28877994]; STON2 (IntAct) [PMID 28877994]; SUMO2 (BioGRID) [PMID 32786267]; TAF6 (BioGRID) [PMID 35831314]; TMEM43 (IntAct/BioGRID) [PMID 26186194, 28514442].
BZW1 interacts with TNPO2 (BioGRID) [PMID 35831314]; TOP2A (BioGRID) [PMID 35831314]; TRARG1 (IntAct/BioGRID) [PMID 26186194, 28514442, 33961781]; TRIM67 (BioGRID) [PMID 36215168]; TSR1 (BioGRID) [PMID 35831314]; TXNDC5 (BioGRID) [PMID 22863883]; TXNL1 (BioGRID) [PMID 35831314]; U2AF2 (BioGRID) [PMID 35831314]; UNC93B1 (IntAct/BioGRID) [PMID 30833792]; USP15 (BioGRID) [PMID 35831314]; VARS1 (BioGRID) [PMID 35831314]; VAV2 (IntAct/BioGRID) [PMID 18654987]; VPS35 (BioGRID) [PMID 31536960]; WDR5 (BioGRID) [PMID 35831314]; ZBTB7B (BioGRID) [PMID 35831314]; ZMYM3 (BioGRID) [PMID 26344197].
BZW1 is in a complex with BCAS2 (CORUM) [PMID 11101529]; CDC5L (CORUM) [PMID 11101529]; CWC15 (CORUM) [PMID 11101529]; DYNC1H1 (CORUM) [PMID 11101529]; GCN1 (CORUM) [PMID 11101529]; HSPA8 (CORUM) [PMID 11101529]; ILF2 (CORUM) [PMID 11101529]; PLRG1 (CORUM) [PMID 11101529]; PPM1D (CORUM) [PMID 11101529]; PPP1CA (CORUM) [PMID 11101529]; PRKDC (CORUM) [PMID 11101529]; PRPF19 (CORUM) [PMID 11101529]; RBMX (CORUM) [PMID 11101529]; SCAF8 (CORUM) [PMID 11101529]; SF3B1 (CORUM) [PMID 11101529]; SF3B2 (CORUM) [PMID 11101529]; SF3B4 (CORUM) [PMID 11101529]; SFI1 (CORUM) [PMID 11101529]; SFPQ (CORUM) [PMID 11101529]; SNRPA (CORUM) [PMID 11101529]; SNRPA1 (CORUM) [PMID 11101529]; SNRPD1 (CORUM) [PMID 11101529]; SNRPD2 (CORUM) [PMID 11101529]; SNRPD3 (CORUM) [PMID 11101529]; SRRM1 (CORUM) [PMID 11101529].
BZW1 is in a complex with SRSF1 (CORUM) [PMID 11101529]; SRSF2 (CORUM) [PMID 11101529]; TCF4 (CORUM) [PMID 11101529]; TOP2A (CORUM) [PMID 11101529].